# developmental and epileptic encephalopathy 108

Organism: Caenorhabditis elegans
Source: Alliance of Genome Resources disease annotations
Evidence codes: IEA electronic annotation

A developmental and epileptic encephalopathy characterized by onset of multiple types of seizures in the first 2 years of life that has material basis in heterozygous mutation in the MAST3 gene on chromosome 19p13.

Associated genes (1):
- kin-4 (non-specific serine/threonine protein kinase): implicated via orthology, IEA based on MAST3 (Hsa)

Identifier: DOID:0070394
Synonyms: DEE108; early infantile epileptic encephalopathy 108
Parent terms: is a autosomal dominant disease; is a developmental and epileptic encephalopathy
